Organism: Homo sapiens
Source: Gene Ontology annotations
Aspect: biological process
Evidence codes: IEA electronic annotation

Genes annotated directly (1):
- RETN (resistin): involved in, IEA

GO term: positive regulation of progesterone secretion
Any process that activates or increases the frequency, rate or extent of progesterone secretion.
Identifier: GO:2000872
Parent terms: is a positive regulation of female gonad development; is a positive regulation of steroid hormone secretion; is a regulation of progesterone secretion
Regulates: positively regulates progesterone secretion
